microRNA set: AC005740.5
Species: Homo sapiens
Database: miEAA, NPInter mature

microRNAs (5):
- hsa-miR-18a-3p
- hsa-miR-18b-5p
- hsa-miR-216a-3p
- hsa-miR-335-3p
- hsa-miR-4735-5p
